Organism: Homo sapiens
Source: Harmonizome dataset GeneRIF Biological Term Annotations
Set type: biological term
Association: gene-biological term associations from literature-supported statements describing functions of genes
Measurement: association by literature curation

Genes (2):
- ADRB2 (adrenoceptor beta 2)
- GRK3 (G protein-coupled receptor kinase 3)

Set: adrbk2
adrenergic, beta, receptor kinase 2. The beta-adrenergic receptor kinase specifically phosphorylates the agonist-occupied form of the beta-adrenergic and related G protein-coupled receptors. Overall, the beta adrenergic receptor kinase 2 has 85% amino acid similarity with beta adrenergic receptor kinase 1, with the protein kinase catalytic domain having 95% similarity. These data suggest the existence of a family of receptor kinases which may serve broadly to regulate receptor function. [provided by RefSeq, Jul 2008] (NCBI Entrez Gene Database, 157)
